Organism: Canis lupus familiaris
Source: Gene Ontology annotations
Aspect: molecular function
Evidence codes: IBA biological aspect of ancestor; IEA electronic annotation

Genes annotated directly (1):
- NFS1: enables, IEA; IBA

GO term: cysteine desulfurase activity
Catalysis of the reaction: L-cysteine + [enzyme]-cysteine = L-alanine + [enzyme]-S-sulfanylcysteine.
Identifier: GO:0031071
Parent terms: is a sulfurtransferase activity
